RNA polymerase core enzyme binding
Sus scrofa, Gene Ontology annotations

Binding to an RNA polymerase core enzyme, containing a specific subunit composition defined as the core enzyme.

Identifier: GO:0043175
Parent terms: is a RNA polymerase binding
Child terms with annotated genes: RNA polymerase II complex binding (45); RNA polymerase I core binding (1)
Aspect: molecular function
Evidence codes: IEA electronic annotation

Genes annotated directly (2):
- RPAP2 (RNA polymerase II associated protein 2): enables, IEA
- SCAF8 (SR-related CTD associated factor 8): enables, IEA

Further genes annotated to more specific terms (45):
SMYD3 FBL SMYD2 BRD4 SUPT4H1 RPRD1A POLR2M GTF2B RTRAF ERBB2 WDR43 GTF2F1 PCF11 WAC PAF1 GTF2E2 LOC102165761 DHX9 TAF7 GTF2A1 NOP58 SCAF1 PCIF1 ERCC4 FOXF2
LEO1 ESR1 ELOF1 RTF1 GPN1 CDC73 CTDP1 RPRD1B ERCC1 URI1 CCAR2 ZNF326 ZNHIT6 RECQL5 AHR UVSSA EDF1 SCAF4 RPRD2 CTR9
